Gene set: protein localization to centrosome (GO:0071539)
Species: Danio rerio
Database: FishEnrichr library GO Biological Process GeneRIF Predicted zscore
Set type: genes predicted for the term from their co-expression with genes already linked to it

Genes (107):
adar, ahctf1, ahi1, ajuba, aldh1a2, anln, aspm, asz1, aurka, brca2, caprin2, ccnb1, ccnb2, ccne1, cdc25b, cdh1, cdk2, cdkl1, cdt1, cep72, cetn4, cfap53, chd7, chd8, cnot8,
ctcf, ctnna1, ctnnb2, ctsba, daw1, ddx39ab, ddx4, dmrt1, dnaaf4, drc4, dtl, dvl2, ehd1b, elavl1a, elavl2, epb41l5, esco2, ezh2, fbl, fgfr1a, foxj1a, gdf3, gsdf, gspt1l, hcfc1a,
hells, hmmr, ift54, ift56, irag2, kif11, kif17, llgl1, lmo7b, lnx2b, micall2a, micall2b, mkks, nanog, ncapd2, ncaph, ninl, nolc1, nucleolin, nusap1, ofd1, pak4, pip5k1aa, piwil2, plk1,
plxnb2a.1, pou5f3, prmt6, prpf8, rac1a, racgap1, rarab, rbpja, ror2, ruvbl1, ruvbl2, sall4, sass6, slc16a3b, slc2a10, smad5, smarca4a, snu13b, sox11b, ssrp1a, sycp1, tdgf1, tjp3, tnpo2a, top2a,
tor1, ttk, uhrf1, unga, vangl2, wee1, znf574
